GO term: negative regulation of inflammatory response
Species: Homo sapiens
Database: Gene Ontology annotations
Description: Any process that stops, prevents, or reduces the frequency, rate or extent of the inflammatory response.
Identifier: GO:0050728
Synonyms: anti-inflammatory response; down regulation of inflammatory response; down-regulation of inflammatory response; downregulation of inflammatory response
Parent terms: is a negative regulation of defense response; is a negative regulation of response to external stimulus; is a regulation of inflammatory response
Regulates: negatively regulates inflammatory response
Child terms with annotated genes: negative regulation of acute inflammatory response (10); negative regulation of chronic inflammatory response (1); negative regulation of inflammatory response to antigenic stimulus (31); negative regulation of respiratory burst involved in inflammatory response (4); negative regulation of inflammatory response to wounding (11); negative regulation of neuroinflammatory response (20); negative regulation of pyroptotic inflammatory response (1)
Aspect: biological process
Evidence codes: IBA biological aspect of ancestor; IC inferred by curator; IDA direct assay; IEA electronic annotation; IGI genetic interaction; IMP mutant phenotype; ISS sequence or structural similarity; NAS non-traceable author statement; TAS traceable author statement

Genes annotated directly (122):
- GBA1 (glucosylceramidase beta 1): involved in, IMP PMID:19279008
- TNFRSF6B (TNF receptor superfamily member 6b): involved in, NAS PMID:35604387
- MIR204 (microRNA 204): involved in, IDA (occurs in chondrocyte) PMID:29441883
- MIR30C2 (microRNA 30c-2): involved in, IDA PMID:25732226
- SMAD3 (SMAD family member 3): involved in, NAS PMID:27060871; IEA
- PRMT2 (protein arginine methyltransferase 2): involved in, IMP PMID:38892217
- MIR20A (microRNA 20a): acts upstream of, IDA (occurs in CD4-positive helper T cell) PMID:28972028
- MIRLET7G (microRNA let-7g): involved in, IDA (occurs in endothelial cell of umbilical vein) PMID:24291274
- IL22RA2 (interleukin 22 receptor subunit alpha 2): involved in, NAS PMID:29075900
- SAA1 (serum amyloid A1): involved in, NAS PMID:9823935
- NR4A3 (nuclear receptor subfamily 4 group A member 3): involved in, IDA PMID:31399192
- MIR16-1 (microRNA 16-1): involved in, IDA (occurs in retinal blood vessel endothelial cell; part of cellular response to glucose stimulus) PMID:30365148
- IL10 (interleukin 10): involved in, IDA PMID:10443688; NAS PMID:21857966; NAS PMID:31611251; IBA
- MIR146A (microRNA 146a): acts upstream of, IMP (occurs in macrophage derived foam cell) PMID:21329689
- TNFAIP6 (TNF alpha induced protein 6): involved in, IDA PMID:21569482; IBA
- MIR142 (microRNA 142): involved in, IDA (occurs in keratinocyte) PMID:22870299
- IL1R1 (interleukin 1 receptor type 1): involved in, NAS PMID:33391283
- IL22 (interleukin 22): involved in, NAS PMID:29075900; ISS; IBA
- TMSB4X (thymosin beta 4 X-linked): involved in, IMP (occurs in corneal epithelial cell; has input CXCL8; has input RELA; happens during tumor necrosis factor-mediated signaling pathway) PMID:21343177
- NLRP3 (NLR family pyrin domain containing 3): involved in, IMP PMID:12483741; IMP PMID:16531551; IMP PMID:17178985
- KLF4 (KLF transcription factor 4): involved in, TAS PMID:20551324
- FPR2 (formyl peptide receptor 2): involved in, IDA (occurs in macrophage) PMID:25505240
- NFKB1 (nuclear factor kappa B subunit 1): involved in, IDA PMID:16424369
- GATA3 (GATA binding protein 3): involved in, IMP PMID:19674970
- MIR31 (microRNA 31): involved in, IC PMID:19949084
- ACOD1 (aconitate decarboxylase 1): involved in, ISS; IBA
- MIR181A2 (microRNA 181a-2): involved in, IDA (occurs in monocyte) PMID:23516523
- NR1H3 (nuclear receptor subfamily 1 group H member 3): involved in, ISS; IBA; IEA
- TMEM219 (transmembrane protein 219): involved in, NAS PMID:12642602
- ALOX5 (arachidonate 5-lipoxygenase): involved in, IDA PMID:21206090
- MIR141 (microRNA 141): involved in, ISS (occurs in myocardium; part of cellular response to hypoxia)
- MIR187 (microRNA 187): involved in, IDA (occurs in monocyte; part of cellular response to lipopolysaccharide) PMID:23071313
- MIR199A1 (microRNA 199a-1): acts upstream of, IMP (occurs in monocyte) PMID:24299514
- APOA1 (apolipoprotein A1): involved in, IDA PMID:21571275
- PTPN6 (protein tyrosine phosphatase non-receptor type 6): involved in, IDA PMID:27830702
- FEM1A (fem-1 homolog A): involved in, IDA PMID:16424369; IBA; IEA
- TNFSF14 (TNF superfamily member 14): involved in, NAS PMID:35604387
- GHRL (ghrelin and obestatin prepropeptide): involved in, IDA PMID:15232612
- IRGM (immunity related GTPase M): involved in, IDA PMID:30612879
- OTULIN (OTU deubiquitinase with linear linkage specificity): involved in, IMP PMID:23806334; IMP PMID:27523608; IMP PMID:27559085; ISS; 2 more
- MIR138-1 (microRNA 138-1): involved in, IDA (occurs in chondrocyte) PMID:28537665
- MAPK7 (mitogen-activated protein kinase 7): involved in, TAS PMID:20551324
- TNFRSF1A (TNF receptor superfamily member 1A): involved in, IMP PMID:13130484
- MT-RNR2 (mitochondrially encoded 16S RNA): involved in, IDA PMID:32923762
- ADIPOQ (adiponectin, C1Q and collagen domain containing): involved in, NAS PMID:12611609; ISS; IEA
- CD69 (CD69 molecule): involved in, IDA PMID:35930205; IBA
- MIR222 (microRNA 222): involved in, IGI with RNAcentral:URS0000170CF4_9606 (occurs in blood vessel endothelial cell) PMID:21310411
- IL36R (interleukin 36 receptor): involved in, NAS PMID:34365521
- IL37 (interleukin 37): involved in, NAS PMID:27060871; NAS PMID:28783685; NAS PMID:33826894
- CXCL17 (C-X-C motif chemokine ligand 17): involved in, IMP PMID:23115081; IBA
- MIR4286 (microRNA 4286): involved in, IMP (part of cellular response to low-density lipoprotein particle stimulus; occurs in endothelial cell of umbilical vein) PMID:32141990
- C1QTNF3 (C1q and TNF related 3): involved in, IDA PMID:16213490
- MIR590 (microRNA 590): involved in, IDA (occurs in macrophage; part of low-density lipoprotein particle mediated signaling) PMID:25149060
- PTGIS (prostaglandin I2 synthase): involved in, IDA PMID:20159982
- MVK (mevalonate kinase): involved in, IMP PMID:16732551
- PTGER4 (prostaglandin E receptor 4): involved in, IDA PMID:16424369; IBA
- AHR (aryl hydrocarbon receptor): involved in, IDA PMID:29454749
- CDH5 (cadherin 5): involved in, IGI with RNAcentral:URS0000096022_9606 (occurs in endothelial cell of umbilical vein) PMID:28112401
- IL1A (interleukin 1 alpha): involved in, NAS PMID:23847621
- MIR920 (microRNA 920): involved in, IDA (occurs in macrophage) PMID:28915828
- TNFAIP3 (TNF alpha induced protein 3): involved in, ISS; IBA; IEA
- GPR31 (G protein-coupled receptor 31): involved in, ISS; IBA; IEA
- VPS35 (VPS35 retromer complex component): involved in, IGI with SNCA (part of cellular response to stress; occurs in CA3 field of hippocampus) PMID:25533483
- MIR181C (microRNA 181c): involved in, IMP PMID:28379604; ISS
- IL1RAP (interleukin 1 receptor accessory protein): involved in, NAS PMID:23847621
- MIR766 (microRNA 766): involved in, IDA (part of cellular response to tumor necrosis factor; part of cellular response to interleukin-1; part of cellular response to lipopolysaccharide) PMID:30769772
- PROC (protein C, inactivator of coagulation factors Va and VIIIa): involved in, IMP PMID:25651845
- MIR3909 (microRNA 3909): involved in, IC PMID:29548280
- TRIM45 (tripartite motif containing 45): involved in, IDA PMID:36681779
- MACIR (macrophage immunometabolism regulator): involved in, IMP PMID:30659109
- MIR149 (microRNA 149): involved in, ISS (occurs in skin epidermis); ISS (occurs in liver)
- IL13 (interleukin 13): involved in, NAS PMID:12642602; IGI with IL4 (occurs in M2 macrophage) PMID:30634164
- APOE (apolipoprotein E): involved in, IDA PMID:8995232; IEA
- MIR223 (microRNA 223): involved in, ISS (occurs in colon); ISS (occurs in myocardium)
- IL1R2 (interleukin 1 receptor type 2): involved in, NAS PMID:23847621
- IL10RA (interleukin 10 receptor subunit alpha): involved in, IDA (part of intestinal epithelial structure maintenance) PMID:29454749; NAS PMID:31611251
- MIR145 (microRNA 145): acts upstream of, IDA (occurs in M2 macrophage) PMID:30634164
- MIR488 (microRNA 488): involved in, IDA (occurs in macrophage) PMID:28915828
- PYDC2 (pyrin domain containing 2): involved in, IMP PMID:17178784; IMP PMID:24871464
- IL1B (interleukin 1 beta): involved in, NAS PMID:23847621
- MIR15B (microRNA 15b): acts upstream of, IGI with APP PMID:29961672
- SELENOS (selenoprotein S): involved in, IC PMID:16574427
- SIGIRR (single Ig and TIR domain containing): involved in, NAS PMID:33826894
- MIR19A (microRNA 19a): acts upstream of, IGI with TLR2 (occurs in synovial cell; occurs in layer of synovial tissue; occurs in knee joint) PMID:28078022
- NLRP12 (NLR family pyrin domain containing 12): involved in, IMP PMID:18230725; IEA
- MIR205 (microRNA 205): involved in, IC (has input IL1B) PMID:29548280
- MIR15A (microRNA 15a): involved in, IDA (occurs in retinal blood vessel endothelial cell; part of cellular response to glucose stimulus) PMID:30365148
- PDCD1 (programmed cell death 1): involved in, IC PMID:35930205
- TRIM65 (tripartite motif containing 65): involved in, IDA PMID:31310649
- HMOX1 (heme oxygenase 1): involved in, ISS PMID:11447290
- IL10RB (interleukin 10 receptor subunit beta): involved in, NAS PMID:31611251
- GHSR (growth hormone secretagogue receptor): involved in, IDA PMID:15232612
- GPER1 (G protein-coupled estrogen receptor 1): involved in, IDA PMID:23285008
- IL18R1 (interleukin 18 receptor 1): involved in, NAS PMID:33826894
- IL36RN (interleukin 36 receptor antagonist): involved in, NAS PMID:34365521
- PPP1R13L (protein phosphatase 1 regulatory subunit 13 like): involved in, IMP PMID:28069640; IEA
- TEK (TEK receptor tyrosine kinase): involved in, TAS PMID:18366015
- IL1RN (interleukin 1 receptor antagonist): involved in, NAS PMID:33391283
- IL4 (interleukin 4): involved in, IGI with IL13 (occurs in M2 macrophage) PMID:30634164; IBA
- NLRC3 (NLR family CARD domain containing 3): involved in, IDA PMID:25277106; IBA; IEA
- CLEC12A (C-type lectin domain family 12 member A): involved in, IDA PMID:24631154; ISS; IEA
- ARNT (aryl hydrocarbon receptor nuclear translocator): involved in, IDA PMID:29454749
- SIRPA (signal regulatory protein alpha): involved in, IMP (occurs in granulocyte) PMID:24026300
- UBAC2 (UBA domain containing 2): involved in, IMP PMID:39284914
- PPARA (peroxisome proliferator activated receptor alpha): involved in, IDA (part of response to laminar fluid shear stress; occurs in blood vessel endothelial cell) PMID:21636785
- IL13RA2 (interleukin 13 receptor subunit alpha 2): involved in, NAS PMID:12642602
- ELF4 (E74 like ETS transcription factor 4): involved in, IMP PMID:34326534; IEA
- MEFV (MEFV innate immunity regulator, pyrin): involved in, IMP PMID:16403826
- NFATC1 (nuclear factor of activated T cells 1): involved in, IDA PMID:35930205
- MIR92A1 (microRNA 92a-1): involved in, IMP (occurs in endothelial cell of artery) PMID:22267480
- FXR1 (FMR1 autosomal homolog 1): involved in, IDA PMID:30067974
- ELANE (elastase, neutrophil expressed): involved in, NAS PMID:15140022
- LRFN5 (leucine rich repeat and fibronectin type III domain containing 5): involved in, IDA (occurs in central nervous system) PMID:27152329
- PRMT2IP (PRMT2 interacting protein): involved in, IMP PMID:38892217; IBA
- MIR221 (microRNA 221): involved in, IGI with RNAcentral:URS00002C6949_9606 (occurs in blood vessel endothelial cell) PMID:21310411
- MFHAS1 (multifunctional ROCO family signaling regulator 1): involved in, IMP PMID:29168081
- PRKCD (protein kinase C delta): involved in, IMP PMID:19279008
- NR1H4 (nuclear receptor subfamily 1 group H member 4): involved in, IBA; IEA
- RORA (RAR related orphan receptor A): involved in, IMP PMID:11252722; IBA
- MMP26 (matrix metallopeptidase 26): involved in, IMP PMID:23569462
- SLC39A8 (solute carrier family 39 member 8): acts upstream of negative effect, IMP PMID:23403290
- FAM76B (family with sequence similarity 76 member B): involved in, IMP PMID:37643469

Genes annotated directly: involved in, ISS (7):
NR5A2 CYLD MIR181B1 PTPN2 REG3A STAT3 EXTL3

Genes annotated directly: involved in, ISS; IEA (14):
CCN3, ENPP3, FFAR4, FNDC4, GPS2, IL22RA1, ISL1, LPCAT3, METRNL, NR1D1, RB1, SHARPIN, SMPDL3B, TYRO3

Genes annotated directly: involved in, IEA (4):
GRN, NR1D2, SOCS5, SOD1

Genes annotated directly: involved in, IBA (6):
CD200R1L CD200R1 AOAH NR1H2 TIPE2 UACA

Complexes and other annotated entities (16):
- Interleukin-22 decoy receptor complex: involved in, NAS PMID:29075900
- Interleukin-1 antagonist complex: involved in, NAS PMID:33391283
- IL37-SMAD3 transcriptional repressor complex: involved in, NAS PMID:27060871
- Interleukin-1 alpha decoy receptor-ligand type 2 complex: involved in, NAS PMID:23847621
- hsa-miR-124-3p: involved in, ISS
- TMEM219-Interleukin-13 decoy-receptor-ligand alpha 2 complex: involved in, NAS PMID:12642602
- microRNA miR-17: involved in, IC PMID:19949084
- Interleukin-10 receptor-ligand complex: involved in, NAS PMID:31611251
- TNFSF14-TNFRSF6B receptor-ligand complex: involved in, NAS PMID:35604387
- hsa-miR-155-5p: involved in, IMP (occurs in macrophage derived foam cell; part of cellular response to low-density lipoprotein particle stimulus) PMID:21030878; IDA (occurs in blood vessel endothelial cell) PMID:21310411
- microRNA mir-223: involved in, IDA (occurs in macrophage; part of response to bacterium) PMID:27158353
- Interleukin-37 complex: involved in, NAS PMID:28783685
- Interleukin-36 antagonist complex: involved in, NAS PMID:34365521
- Interleukin-1 beta ligand-decoy receptor type 2 complex: involved in, NAS PMID:23847621
- Interleukin-37 receptor-ligand complex: involved in, NAS PMID:33826894
- Hsa-Mir-147-v1_3p (mature (guide)): involved in, IGI with IL1B (occurs in astrocyte) PMID:29384235

Further genes annotated to more specific terms (54):
MIR26A1, PSMB4, APCS, ADORA1, NLRP6, NPY5R, MIR195, HCK, MIR302E, CX3CL1, SLAMF8, MDK, FURIN, RPS19, PLCG1, MIR105-1, SYT11, PSMA1, CST7, PLK2, PRKAR1B, IL33, TAFA3, FYN, TNFRSF1B,
GSTP1, PRKAR2B, LDLR, LYN, MKRN2, FGR, MIR19B1, IL17A, SYK, DSG2, RHBDF2, YES1, NPY, TREM2, CD24, GNAS, IGF1, SIGLEC10, SRC, SBNO1, PTPRC, FCGR2B, PRKAR1A, PRKAR2A, MAPK14,
INS, CD200, GIT1, HLA-DRB1
